Osmiophilic body
Homo sapiens, Enrichr library Jensen COMPARTMENTS

Set type: proteins located in a subcellular compartment
Resource: http://compartments.jensenlab.org/

Genes (17):
- G6PC1 (glucose-6-phosphatase catalytic subunit 1)
- NTS (neurotensin)
- ZBTB20 (zinc finger and BTB domain containing 20)
- OGA (O-GlcNAcase)
- RBFOX3 (RNA binding fox-1 homolog 3)
- CAT (catalase)
- SDF4 (stromal cell derived factor 4)
- UCP2 (uncoupling protein 2)
- CLN8 (CLN8 transmembrane ER and ERGIC protein)
- CLN3 (CLN3 lysosomal/endosomal transmembrane protein, battenin)
- GNRH1 (gonadotropin releasing hormone 1)
- GINS2 (GINS complex subunit 2)
- PEG3 (paternally expressed 3)
- SOD2 (superoxide dismutase 2)
- FA2H (fatty acid 2-hydroxylase)
- SNAI1 (snail family transcriptional repressor 1)
- GAST (gastrin)
